Gene list: PMC9618568-41467 2022 34255 MOESM5 ESM.xlsx-TAL2-Unnamed 0 TAL2
Species: Homo sapiens
Database: Enrichr library Rummagene transcription factors
Study: PMC9618568
Set type: gene sets mined from supplementary tables of open-access papers
Resource: https://rummagene.com/

Genes (459):
PLCL1 SLC2A14 PDZRN3 MAGI3 ITGB6 CHSY1 SFMBT2 ST14 ITGA3 DACH1 EHF FOS MALT1 ACTB GRM8 EDIL3 DLG2 PLCB1 CACNA2D1 PITPNC1 PDE1C PLCL2 SLC14A2 FGD6 CALD1
PMEPA1 SGMS1 HUNK DENND2A CREB5 PROM1 LRP2 ARL15 PROSER2 FARP1 ITPR2 PDXK MSR1 PLPP1 SHISA9 INPP4B PDE1A TPM1 PPARG DOCK4 PALM2AKAP2 PABPC1 COL27A1 VAV3 NPNT
FRAS1 FREM1 TRIO RHPN2P1 SHROOM3 PCNX2 LHFPL6 PBX1 PON2 ABCC3 DLC1 PKP4 DNM2 MYO9A ADGRF1 SKAP1 PAPPA SLC38A2 DENND2B SLC8A1 RBFOX1 GPR39 MAP3K1 SVIL ANKRD6
DPYD CLCN5 RERG WNK1 PRKAG2 FOXO3 SORBS1 CELSR1 MYH14 AFF3 PAPPA2 ITGB8 FNDC3B EPB41L1 CPD DYNC2LI1 PER1 IQCJ-SCHIP1 INSR SNX10 FHIP1A USP54 ELOVL5 PDE7B PGGHG
PCDH9 GPC5 SAMD4A FOXP2 ELF3 WDR72 BAZ1A ENTREP2 IQGAP2 DEPTOR TRABD2B TSHZ2 ARHGAP8 WBP1L MYH10 SMARCC1 KCNJ16 TPM4 LYN EMP1 TBC1D16 TSC22D2 RCAN2 NRG1 CCN2
COBL HIVEP3 SRGAP3 MICAL3 SEMA4B GDA KCP OCLN PRKG1 UBE2D2 TNFAIP2 TMTC1 KRT19 HIPK2 ZNF608 PIP4K2A CCND3 KIF12 PIK3C2G MTAP PAX8 ZEB2 RAPGEF1 FHL2 DENND5B
MECOM ACSM2B GLS TEX9 ITGB3 LDB2 ADGRL2 TCF4 PRICKLE1 PUM3 MAPK8IP3 MAN1A1 ACSM2A THBS1 TCF7L1 MACC1 PEAK1 PLEC STOX2 SH3BGRL COL5A2 NEDD4L GTF2IRD1 ERMP1 LMCD1
MYO5B GPRIN3 RPL13 MET CACNA2D3 KIFC3 KIAA1671 DMD CDKL5 KIRREL1 PTPRF ELL2 IFNAR2 TOX PPP4R1 TRAF3 RBMS3 RASA2 CBLB CACNA1C CREM ACSL4 IL18 NRG3 PTPRD
PKHD1 TIMP3 GULP1 ITGA6 GPC6 RNF19A NIBAN2 SIPA1L3 SLC12A1 MEIS2 KCNJ3 UACA EPHB2 ADGRA3 THSD4 NTN4 P3H2 GSE1 SLC45A4 SDC4 CPQ TGFB2 CLASP1 EFCAB3 VMP1
NEGR1 COL4A1 MMP7 FOXO1 ZMIZ1 WWC1 FUT8 SGPP2 FKBP5 GRHL2 HS3ST1 PATJ PTPRJ ARHGAP29 PTPN14 SEC14L1 EPS8 FBXL7 PLCG2 ZEB1 ITPR1 SLCO3A1 PDLIM5 OXR1 DLGAP4
PLA2R1 WWTR1 ZNHIT6 PLXDC2 NEDD9 BMP2K GHR STARD13 BICC1 CRISPLD2 CDK17 EBF1 HRH1 KHDRBS3 PDE3A MAML2 ACTN4 KALRN PAPSS2 ANKLE2 NLGN1 TMEM178B ZBTB16 RIMKLB COL8A1
FAM20A ZSWIM4 CFAP221 OSBPL10 ZFPM2 RANBP17 GATA3 ACACB QKI PSAP MID1 EPAS1 DCBLD2 ANXA1 ANXA3 SLC2A3 TNFSF10 CAB39 PLXNB1 NHS MLLT3 DNAH14 MOB1B MYO3B OFD1
NOX4 CDR2 RHPN2 NCEH1 TGFBR3 TGFBR2 CHKA CHL1 LITAF AIF1L SLC16A12 SEMA3C TRPM3 RGS12 EPB41L3 SOX5 ZFP36L1 JUND KLHL13 SAMD5 TNFAIP8 BICDL1 NEK11 SLIT3 MCTP2
RGL3 EZR FYB2 KSR2 OBSCN SAMD12 EHMT1 TMEM51 RANBP2 MFHAS1 PTGER3 BACH2 SLC44A1 FRMD4A UBASH3B PDK4 C3 ANXA2 PTH1R CFTR ST6GAL1 RP1 BAIAP2L1 EPB41L2 BNC2
DGKH RELB HOXB3 CLIP2 NAMPT TNS1 MGAT5 RAB11FIP1 NDRG1 AP1S3 MSRB3 JARID2 CGNL1 PLXNB2 MTSS1 RUNX1 DCDC2 KCNQ3 TSPAN5 RNF213 DOCK8 BCL2L1 BMPR1B CDH1 EPS8L2
SGPP1 SYNE1 PPM1H MAGI2 SLC44A3 RNF144B SYTL2 SLC26A7 GPR132 RAP1GAP2 IRF3 CADM1 BCL2 CTSD IGF2BP2 FILIP1L SLC35F3 EEF1A1 TACC1 CA12 PSD3 FGF14 AKAP12 SYNE2 CSGALNACT1
PACRG RHOBTB3 LARGE1 MPPED2 ANXA11 SULF1 XKR4 PLPP3 LSAMP SHANK2 TNIK HYDIN BBOX1 KRT7 BICD1 MYO1B ANK2 TMC4 LAMC2 ITGA1 DLGAP1 PDE10A ATP11A THSD7A GIPC1
ATP1B3 NR4A1 ARNT2 MCC FOXN3 NXN PCED1B SLIT2 UGCG PDE3B PLEKHH2 NFKBIZ GALNT14 TJP2 SPATS2L PCDH7 CCN1 CHST9 PFKP PABPC3 PTH2R BMPR2 ANXA2P2 PDE4D EEF1A1P5
MBNL1 CCDC57 ALCAM PALLD CELF2 RALYL SLC16A10 UTRN CADPS2
